# seizures

Organism: Homo sapiens
Source: Harmonizome dataset GWASdb SNP-Phenotype Associations
Set type: phenotype
Association: gene-phenotype associations by manual GWAS curation
Measurement: genetic association by data aggregation from genome-wide association and other genetic association studies

Seizures are an intermittent abnormality of the central nervous system due to a sudden, excessive, disorderly discharge of cerebral neurons and characterized clinically by some combination of disturbance of sensation, loss of consciousness, impairment of psychic function, or convulsive movements. The term epilepsy is used to describe chronic, recurrent seizures. (Human Phenotype Ontology, HP_0001250)

Genes (134):
- SCN1A (sodium voltage-gated channel alpha subunit 1)
- CAMSAP2 (calmodulin regulated spectrin associated protein family member 2)
- CHRM3 (cholinergic receptor muscarinic 3)
- LINC01621 (long independently transcribed non-coding RNA 1621)
- PTPRD (protein tyrosine phosphatase receptor type D)
- MAST4 (microtubule associated serine/threonine kinase family member 4)
- GSTA4 (glutathione S-transferase alpha 4)
- ADCY9 (adenylate cyclase 9)
- LOC285423
- ADAM12 (ADAM metallopeptidase domain 12)
- GOLGA8H (golgin A8 family member H)
- ADGRL3 (adhesion G protein-coupled receptor L3)
- GALNT13 (polypeptide N-acetylgalactosaminyltransferase 13)
- EYA4 (EYA transcriptional coactivator and phosphatase 4)
- ZNF385D (zinc finger protein 385D)
- GRIK2 (glutamate ionotropic receptor kainate type subunit 2)
- RNF115 (ring finger protein 115)
- PDE7A (phosphodiesterase 7A)
- PRKCB (protein kinase C beta)
- PLA2G4A (phospholipase A2 group IVA)
- FBLN2 (fibulin 2)
- DSCAM (DS cell adhesion molecule)
- MYRIP (myosin VIIA and Rab interacting protein)
- LOC100288637 (OTU deubiquitinase 7A pseudogene)
- DAB1 (DAB adaptor protein 1)
- ARHGAP11B (Rho GTPase activating protein 11B)
- YBX3 (Y-box binding protein 3)
- ZNF71 (zinc finger protein 71)
- GRID2 (glutamate ionotropic receptor delta type subunit 2)
- POLR3C (RNA polymerase III subunit C)
- MOGAT1 (monoacylglycerol O-acyltransferase 1)
- LINC00299 (long independently transcribed non-coding RNA 299)
- CD160 (CD160 molecule)
- PALD1 (phosphatase domain containing paladin 1)
- LOC100652840
- AFF3 (ALF transcription elongation factor 3)
- ITPR1 (inositol 1,4,5-trisphosphate receptor type 1)
- KIAA0040 (KIAA0040)
- ZNF282 (zinc finger protein 282)
- SEC23A (SEC23 homolog A, COPII component)
- ATP2C2 (ATPase secretory pathway Ca2+ transporting 2)
- YJEFN3 (YjeF N-terminal domain containing 3)
- NUDT17 (nudix hydrolase 17)
- HKDC1 (hexokinase domain containing 1)
- BCL11B (BCL11 transcription factor B)
- NAALADL2 (N-acetylated alpha-linked acidic dipeptidase like 2)
- CYB5A (cytochrome b5 type A)
- KIRREL3 (kirre like nephrin family adhesion molecule 3)
- QTGAL (queuosine-tRNA galactosyltransferase)
- YEATS2 (YEATS domain containing 2)
- DPYD (dihydropyrimidine dehydrogenase)
- GATAD2A (GATA zinc finger domain containing 2A)
- GABRB3 (gamma-aminobutyric acid type A receptor subunit beta3)
- INPP5A (inositol polyphosphate-5-phosphatase A)
- GRIK1 (glutamate ionotropic receptor kainate type subunit 1)
- NDUFA13 (NADH:ubiquinone oxidoreductase subunit A13)
- CILP2 (cartilage intermediate layer protein 2)
- TSSK6 (testis specific serine kinase 6)
- ZNF385B (zinc finger protein 385B)
- TSPAN9 (tetraspanin 9)
- C1orf174 (chromosome 1 open reading frame 174)
- GRID1 (glutamate ionotropic receptor delta type subunit 1)
- MTCL1 (microtubule crosslinking factor 1)
- LRMDA (leucine rich melanocyte differentiation associated)
- TACC1 (transforming acidic coiled-coil containing protein 1)
- LOC388813
- PTPRN2 (protein tyrosine phosphatase receptor type N2)
- MIR99AHG (mir-99a-let-7c cluster host gene)
- P2RY12 (purinergic receptor P2Y12)
- PRKCA (protein kinase C alpha)
- SRRM4 (serine/arginine repetitive matrix 4)
- NOL4 (nucleolar protein 4)
- ITPR3 (inositol 1,4,5-trisphosphate receptor type 3)
- LAMA2 (laminin subunit alpha 2)
- FGF13 (fibroblast growth factor 13)
- PTPRS (protein tyrosine phosphatase receptor type S)
- USP40 (ubiquitin specific peptidase 40)
- KHDRBS2 (KH RNA binding domain containing, signal transduction associated 2)
- NR5A2 (nuclear receptor subfamily 5 group A member 2)
- IQSEC1 (IQ motif and Sec7 domain ArfGEF 1)
- COL22A1 (collagen type XXII alpha 1 chain)
- ITPRID1 (ITPR interacting domain containing 1)
- DPP10 (dipeptidyl peptidase like 10)
- CCDC69 (coiled-coil domain containing 69)
- ZNF815P (zinc finger protein 815, pseudogene)
- TCF4 (transcription factor 4)
- PKIA (cAMP-dependent protein kinase inhibitor alpha)
- CNPY3 (canopy FGF signaling regulator 3)
- PVT1 (Pvt1 oncogene)
- ADAM10 (ADAM metallopeptidase domain 10)
- LRRC4C (leucine rich repeat containing 4C)
- TECPR1 (tectonin beta-propeller repeat containing 1)
- ERBB4 (erb-b2 receptor tyrosine kinase 4)
- ASTN2 (astrotactin 2)
- SPEF2 (sperm flagellar and cilia associated 2)
- RUNX1T1 (RUNX1 partner transcriptional co-repressor 1)
- USP14 (ubiquitin specific peptidase 14)
- BICD1 (BICD cargo adaptor 1)
- RORA (RAR related orphan receptor A)
- THOC1 (THO complex subunit 1)
- ST18 (ST18 C2H2C-type zinc finger transcription factor)
- PRDM16 (PR/SET domain 16)
- LOC100506422
- ARHGAP26 (Rho GTPase activating protein 26)
- SH3RF1 (SH3 domain containing ring finger 1)
- AJAP1 (adherens junctions associated protein 1)
- SAMD14 (sterile alpha motif domain containing 14)
- COLEC12 (collectin subfamily member 12)
- KCND2 (potassium voltage-gated channel subfamily D member 2)
- BAIAP2L1 (BAR/IMD domain containing adaptor protein 2 like 1)
- LSAMP (limbic system associated membrane protein)
- AK5 (adenylate kinase 5)
- PCDH15 (protocadherin related 15)
- NGF (nerve growth factor)
- TENM2 (teneurin transmembrane protein 2)
- OSBPL10 (oxysterol binding protein like 10)
- GLIPR2 (GLI pathogenesis related 2)
- ZNF521 (zinc finger protein 521)
- VLDLR (very low density lipoprotein receptor)
- FAM135B (family with sequence similarity 135 member B)
- KDM3A (lysine demethylase 3A)
- GUCY1B2 (guanylate cyclase 1 soluble subunit beta 2 (pseudogene))
- CXADR (CXADR cell adhesion molecule)
- LRRK2 (leucine rich repeat kinase 2)
- AKNA (AT-hook transcription factor)
- GRIA4 (glutamate ionotropic receptor AMPA type subunit 4)
- FGF12 (fibroblast growth factor 12)
- VRK1 (VRK serine/threonine kinase 1)
- GATAD2B (GATA zinc finger domain containing 2B)
- SLC39A1 (solute carrier family 39 member 1)
- DENND4B (DENN domain containing 4B)
- EPB41L2 (erythrocyte membrane protein band 4.1 like 2)
- LOC343052 (immunoglobulin superfamily DCC subclass member 3 pseudogene)
- LOC400794

Link: http://jjwanglab.org/gwasdb/gwasdb2/gwasdb2/go_trait/HP:0001250
